microRNA set: U11/U12 snRNP (GO:0034693)
Species: Mus musculus
Database: miEAA, GO Annotations indirect mature

microRNAs (2):
mmu-miR-136-5p mmu-miR-181a-5p
